GO term: ribonuclease III activity
Species: Canis lupus familiaris
Database: Gene Ontology annotations
Description: Catalysis of the endonucleolytic cleavage of RNA with 5'-phosphomonoesters and 3'-OH termini; makes two staggered cuts in both strands of dsRNA, leaving a 3' overhang of 2 nt.
Identifier: GO:0004525
Parent terms: is a RNA endonuclease activity producing 5'-phosphomonoesters, hydrolytic mechanism; is a double-stranded RNA-specific ribonuclease activity
Aspect: molecular function
Evidence codes: IBA biological aspect of ancestor; IEA electronic annotation

Genes annotated directly (3):
- DICER1 (dicer 1, ribonuclease III): enables, IEA
- DROSHA (drosha ribonuclease III): enables, IEA; IBA
- MRPL44 (mitochondrial ribosomal protein L44): enables, IEA
